Curated Gene Ontology annotations of one organism
Evidence codes: IDA direct assay; IMP mutant phenotype; ISS sequence or structural similarity

RNA binding (molecular function, GO:0003723)
- eIF4E-eva1 (Eukaryotic translation initiation factor 4E allele Eva1): enables, IDA PMID:26850324

translation initiation factor activity (molecular function, GO:0003743)
- eIF4E-eva1: enables, IDA PMID:26850324

cytoplasm (cellular component, GO:0005737)
- eIF4E-eva1: located in, ISS

nucleus (cellular component, GO:0005634)
- eIF4E-eva1: located in, ISS

defense response to virus (biological process, GO:0051607)
- eIF4E-eva1: involved in, IMP PMID:26850324; involved in, ISS

translational initiation (biological process, GO:0006413)
- eIF4E-eva1: involved in, IDA PMID:26850324

Organism: Solanum etuberosum
